Organism: Homo sapiens
Source: Harmonizome dataset Rummagene Transcription Factor Associations 2026
Set type: transcription factor
Association: gene-transcription factor associations from automated text-mining of biomedical literature
Measurement: association by text-mining

Genes (48):
- RB1 (RB transcriptional corepressor 1)
- BCL7A (BAF chromatin remodeling complex subunit BCL7A)
- SGK1 (serum/glucocorticoid regulated kinase 1)
- ASH1L (ASH1 like histone lysine methyltransferase)
- TCF3 (transcription factor 3)
- ZNF257 (zinc finger protein 257)
- GNA13 (G protein subunit alpha 13)
- BCL2 (BCL2 apoptosis regulator)
- TMEM51 (transmembrane protein 51)
- CSMD1 (CUB and Sushi multiple domains 1)
- BTG1 (BTG anti-proliferation factor 1)
- FOXO1 (forkhead box O1)
- CCND3 (cyclin D3)
- PTPRK (protein tyrosine phosphatase receptor type K)
- BRWD3 (bromodomain and WD repeat domain containing 3)
- IRF8 (interferon regulatory factor 8)
- DDX3X (DEAD-box helicase 3 X-linked)
- BCR (BCR activator of RhoGEF and GTPase)
- SOCS1 (suppressor of cytokine signaling 1)
- MPDZ (multiple PDZ domain crumbs cell polarity complex component)
- BCOR (BCL6 corepressor)
- OBSCN (obscurin, cytoskeletal calmodulin and titin-interacting RhoGEF)
- FAT1 (FAT atypical cadherin 1)
- FAT4 (FAT atypical cadherin 4)
- H2BC12 (H2B clustered histone 12)
- SYK (spleen associated tyrosine kinase)
- DAPK1 (death associated protein kinase 1)
- NBEA (neurobeachin)
- B2M (beta-2-microglobulin)
- IGLL5 (immunoglobulin lambda like polypeptide 5)
- RYR2 (ryanodine receptor 2)
- NRXN1 (neurexin 1)
- ID3 (inhibitor of DNA binding 3)
- TRRAP (transformation/transcription domain associated protein)
- LINC02983 (long independently transcribed non-coding RNA 2983)
- ARID1A (AT-rich interaction domain 1A)
- TP53 (tumor protein p53)
- EP300 (EP300 lysine acetyltransferase)
- ARID1B (AT-rich interaction domain 1B)
- EP400 (E1A binding protein p400)
- H2AX (H2A.X variant histone)
- USH2A (usherin)
- GNAI2 (G protein subunit alpha i2)
- KMT2D (lysine methyltransferase 2D)
- COL7A1 (collagen type VII alpha 1 chain)
- HSPG2 (heparan sulfate proteoglycan 2)
- UBR5 (ubiquitin protein ligase E3 component n-recognin 5)
- MYC (MYC proto-oncogene, bHLH transcription factor)

Gene list: PMC11625982-AJH-100-10-s001.pdf-93-MYC_MYC
Study: PMC11625982
